microRNA set: GO0016235 aggresome
Species: Rattus norvegicus
Database: miEAA, miRWalk GO mature

microRNAs (1):
- rno-miR-1-3p
